Relations of Homo sapiens CDYL2 in curated interaction databases, through Pathway Commons

CDYL2 interacts with DVL3 (IntAct/BioGRID) [PMID 32296183]; ESR1 (IntAct/BioGRID) [PMID 31527615]; ESR2 (BioGRID) [PMID 29509190]; H3-4 (BioGRID) [PMID 20850016]; H3C1 (BioGRID) [PMID 33097091]; H3C10 (BioGRID) [PMID 33097091]; H3C11 (BioGRID) [PMID 33097091]; H3C12 (BioGRID) [PMID 33097091]; H3C2 (BioGRID) [PMID 33097091]; H3C3 (BioGRID) [PMID 33097091]; H3C4 (BioGRID) [PMID 33097091]; H3C6 (BioGRID) [PMID 33097091]; H3C7 (BioGRID) [PMID 33097091]; H3C8 (BioGRID) [PMID 33097091]; HINFP (BioGRID) [PMID 17577209]; HNRNPL (BioGRID) [PMID 28611215]; HSF2BP (IntAct/BioGRID) [PMID 32296183]; HSP90B1 (IntAct/BioGRID) [PMID 30021884]; HUWE1 (IntAct/BioGRID) [PMID 26496610]; LIG1 (BioGRID) [PMID 33097091]; LMO3 (IntAct/BioGRID) [PMID 32296183]; MOV10 (BioGRID) [PMID 22658674]; NCBP3 (IntAct) [PMID 26382858]; NXF1 (IntAct/BioGRID) [PMID 22658674, 32296183]; PRMT5 (IntAct/BioGRID) [PMID 23455924].
CDYL2 interacts with SPANXN2 (IntAct/BioGRID) [PMID 32296183]; VIRMA (BioGRID) [PMID 29507755]; WIZ (IntAct/BioGRID) [PMID 26496610]; YEATS4 (IntAct/BioGRID) [PMID 26496610]; ZBTB9 (IntAct/BioGRID) [PMID 32296183]; ZSCAN5A (IntAct/BioGRID) [PMID 26496610].